Organism: Homo sapiens
Source: Comparative Toxicogenomics Database

Marker or mechanism genes (15):
- CDK6 (cyclin dependent kinase 6): PMID 24736461
- EPAS1 (endothelial PAS domain protein 1): PMID 23333640
- ERCC1 (ERCC excision repair 1, endonuclease non-catalytic subunit): PMID 24036326
- GSTM1 (glutathione S-transferase mu 1): PMID 23159492, 24036326
- GSTP1 (glutathione S-transferase pi 1): PMID 16537716
- GSTT1 (glutathione S-transferase theta 1): PMID 16537716, 16980312, 23159492
- KMT2A (lysine methyltransferase 2A): PMID 24736461
- MYCN (MYCN proto-oncogene, bHLH transcription factor): PMID 25174395
- NAT1 (N-acetyltransferase 1): PMID 16537716
- OGG1 (8-oxoguanine DNA glycosylase): PMID 24036326
- POT1 (protection of telomeres 1): PMID 23502782
- SULT1A1 (sulfotransferase family 1A member 1): PMID 16537716
- SULT1A2 (sulfotransferase family 1A member 2): PMID 16537716
- XPC (XPC complex subunit, DNA damage recognition and repair factor): PMID 20106949
- XRCC4 (X-ray repair cross complementing 4): PMID 20726224

Therapeutic target genes (1):
- UBE2C (ubiquitin conjugating enzyme E2 C): PMID 27129209

Disease: Chromosome Aberrations
Identifier: MESH:D002869
